Gene set: RRS1-AS1
Species: Homo sapiens
Database: Enrichr library lncHUB lncRNA Co-Expression
Set type: genes whose expression correlates most with the named gene across public RNA-seq samples
Resource: https://amp.pharm.mssm.edu/lnchub/

Genes (100):
ZNF124, C11orf65, NOTCH2NLA, ZNF518A, USF3, TNRC6B, VPS13B, MYSM1, TAMM41, ZC3H6, HELZ, ZSCAN23, GCNT7, ZNF141, ZNF587B, RGPD6, ZNF91, ANKRD61, OCLM, ZNF717, DDI2, RBM12B, TAS2R50, NCOA2, STX17,
LARP4, BRWD1, ADAM20, SPMIP2, MKLN1, ALMS1, CCDC7, RGPD4, OR51C1, TAS2R31, ZNF483, VCPIP1, TAS2R46, RGPD8, CCSER1, ZNF460, MAP3K2, MBD5, ERCC6L2, GJA9, POU5F2, ZNF808, ZNF782, SNX13, ZBTB37,
LCOR, DBT, RGPD5, TAB3, RGPD3, KMT2C, ZDHHC21, ZNF852, TBCEL, SHPRH, ZNF451, RALGAPA2, ZNF493, INO80D, ZNF573, BIRC6, TAS2R13, BLTP1, PRSS48, TYW5, UBN2, BRAF, NHLRC2, SLC60A2, ACTR3C,
MGA, TAS2R39, ZNF891, GDAP2, TAS2R30, ELK4, PHC3, TAS2R19, PBOV1, TMEM161B, CCDC144A, ZBTB20, UTRN, USP45, PLEKHA3, GPR52, SPATA31G1, SPDYE5, NFAT5, RC3H1, WDR74, TAS2R3, ANKAR, THAP6, RALGAPA1
